# LATS2

Organism: Homo sapiens
Source: Harmonizome dataset Pathway Commons Protein-Protein Interactions
Set type: interacting protein
Association: protein-protein associations from low-throughput or high-throughput protein-protein interaction data
Measurement: association by data aggregation

large tumor suppressor kinase 2. This gene encodes a serine/threonine protein kinase belonging to the LATS tumor suppressor family. The protein localizes to centrosomes during interphase, and early and late metaphase. It interacts with the centrosomal proteins aurora-A and ajuba and is required for accumulation of gamma-tubulin and spindle formation at the onset of mitosis. It also interacts with a negative regulator of p53 and may function in a positive feedback loop with p53 that responds to cytoskeleton damage. Additionally, it can function as a co-repressor of androgen-responsive gene expression. [provided by RefSeq, Jul 2008] (NCBI Entrez Gene Database, 26524)

Genes (185):
MAGI1 TJP1 RASSF5 UNK ANKRD28 CEP85 PIBF1 DCAF7 ANKRD44 TAFAZZIN ERC1 CUL7 PALS1 LNX2 TUBB6 AMOTL1 KIAA0753 DNAJA3 CTNNB1 CEP72 TJP2 LMNA PLEKHA7 TNRC6B STK3
PLEKHA5 AMOTL2 DYRK1A NOTCH2 MOB1B CHEK1 USP54 SSX2IP TUBB2A PPP6R2 AMER1 PATJ PNMA2 AJUBA STXBP4 OFD1 ALDH18A1 KIRREL1 EIF4ENIF1 SKP2 RBM15 LETM1 CSPP1 MOB2 MOB1A
PCM1 DOCK7 CPEB4 PPP2R1A ABL1 CYLD BAG2 UTRN HSP90AB1 TRIM37 HELZ BAG5 LONP1 GIGYF1 STK4 IGF2BP2 NOTCH1 PPP1R13B RASSF2 SNTB1 TRIM27 MIA3 RASAL2 LZTS2 IFFO1
PAK4 PLEKHG1 ELAVL1 YWHAH TBK1 JCAD LIMD1 ALG13 LATS1 MPDZ CGN CEP152 SNAI1 YAP1 PUM1 PPP6R1 SKP1 LRCH3 PPP6C MOB3B SEC16A DST NME7 ENTR1 TCHP
PTPN13 KIAA1671 MDM2 WWTR1 LIN7C KIF7 ECPAS MAP4K4 ANKRD52 LRCH2 ANAPC5 KIAA1549 YWHAG TBKBP1 AMOT SAV1 HDAC6 UBC CCDC138 NIN AURKB PLOD1 SIPA1L1 PLEKHA1 CCDC85C
SPICE1 CCDC77 CEP89 DOCK6 STK38L CPVL NUP160 MIPOL1 MOB3A NYNRIN NINL CNTROB CCDC88C MOB3C CDK2 TNRC6A NCKAP5L TUBGCP2 IPO11 ALMS1 SIPA1L2 CHEK2 GLMN GRIP1 CCP110
PHLDB2 CEP295 USP9X CEP192 PPP2R2A PARD3 SNTB2 PTPN14 CPAP KIFBP RCN2 LRCH1 WWC1 FBXL16 PPFIA1 PDZD11 PPFIBP1 ANAPC1 DOCK8 PKP4 SIPA1L3 TANC2 AURKA APC H2BC21
CRLF3 RADIL SORBS1 TP53BP2 MOB4 HRAS FUBP3 AR AFDN MPHOSPH9

Link: http://www.ncbi.nlm.nih.gov/gene/26524
